Phenotype: Flexion contracture of the 4th toe
Species: Homo sapiens
Database: Human Phenotype Ontology gene annotations
Description: One or more bent (flexed) joints of the fourth toe that cannot be straightened actively or passively.
Identifier: HP:0010339
Synonyms: Joint contractures of the 4th toe
Parent terms: is a Flexion contracture of toe; is a Abnormal fourth toe morphology
Child terms with annotated genes: Contracture of the proximal interphalangeal joint of the 4th toe (1)

Genes with this phenotype in their diseases (1):
- BCOR (BCL6 corepressor): Oculofaciocardiodental syndrome (ORPHA:2712, frequent)

Further genes annotated to more specific terms (1):
PPP2R5D
